Set: Finasteride
Species: Homo sapiens
Database: Harmonizome dataset CTD Gene-Chemical Interactions
Description: An aza-steroid that is a synthetic drug for the treatment of benign prostatic hyperplasia. (Chemical Entities of Biological Interest Ontology, CHEBI_5062)
Link: http://ctdbase.org/detail.go?type=chem&acc=D018120
Set type: chemical
Association: gene-chemical associations by manual literature curation
Measurement: association by literature curation

Genes (13):
ABCB11, AR, CGB3, GABRD, GFAP, IL1B, NR1I2, POMC, SLC22A2, SOD3, SRD5A1, SRD5A2, UGT1A4
